microRNA set: CD19 expressed
Species: Homo sapiens
Database: miEAA, Published Immune cells mature

microRNAs (192):
hsa-miR-1207-5p, hsa-miR-4323, hsa-miR-374a-5p, hsa-miR-23a-3p, hsa-miR-20b-5p, hsa-miR-4313, hsa-miR-451a, hsa-miR-150-3p, hsa-miR-3679-5p, hsa-miR-181b-5p, hsa-miR-194-5p, hsa-miR-191-3p, hsa-miR-151a-5p, hsa-miR-4281, hsa-miR-23b-3p, hsa-let-7i-5p, hsa-miR-17-3p, hsa-miR-664a-3p, hsa-miR-19a-3p, hsa-miR-107, hsa-miR-148a-3p, hsa-miR-18b-5p, hsa-miR-564, hsa-miR-1202, hsa-miR-192-5p,
hsa-miR-652-3p, hsa-miR-1281, hsa-miR-27b-3p, hsa-miR-16-2-3p, hsa-miR-505-3p, hsa-miR-21-5p, hsa-miR-3198, hsa-miR-484, hsa-miR-4284, hsa-miR-513a-5p, hsa-miR-1228-3p, hsa-miR-660-5p, hsa-miR-572, hsa-miR-550a-5p, hsa-miR-33b-3p, hsa-miR-221-5p, hsa-miR-584-5p, hsa-miR-582-5p, hsa-miR-3651, hsa-miR-16-5p, hsa-miR-454-3p, hsa-miR-20a-5p, hsa-miR-29c-3p, hsa-miR-320d, hsa-miR-1915-3p,
hsa-miR-17-5p, hsa-miR-1225-3p, hsa-miR-574-5p, hsa-miR-1237-3p, hsa-miR-1973, hsa-miR-142-3p, hsa-miR-425-5p, hsa-miR-181d-5p, hsa-miR-103a-3p, hsa-miR-760, hsa-miR-128-3p, hsa-miR-221-3p, hsa-miR-197-3p, hsa-miR-4299, hsa-miR-26a-5p, hsa-miR-29b-3p, hsa-miR-144-3p, hsa-miR-374b-5p, hsa-let-7a-5p, hsa-miR-766-3p, hsa-miR-425-3p, hsa-miR-7-5p, hsa-miR-98-5p, hsa-miR-4310, hsa-miR-195-5p,
hsa-miR-331-3p, hsa-let-7g-5p, hsa-miR-1260a, hsa-miR-2116-3p, hsa-miR-3665, hsa-miR-423-5p, hsa-miR-126-3p, hsa-miR-638, hsa-miR-146b-5p, hsa-miR-320e, hsa-miR-625-5p, hsa-miR-26b-5p, hsa-miR-3195, hsa-miR-29c-5p, hsa-miR-1275, hsa-miR-139-3p, hsa-miR-575, hsa-miR-18a-5p, hsa-miR-363-3p, hsa-miR-361-3p, hsa-miR-1539, hsa-miR-140-3p, hsa-miR-186-5p, hsa-miR-590-5p, hsa-let-7b-5p,
hsa-let-7f-5p, hsa-miR-222-3p, hsa-miR-24-3p, hsa-miR-22-3p, hsa-miR-150-5p, hsa-miR-3196, hsa-miR-342-5p, hsa-miR-185-5p, hsa-miR-142-5p, hsa-miR-223-3p, hsa-miR-199a-3p, hsa-miR-1260b, hsa-miR-365a-3p, hsa-miR-149-5p, hsa-miR-34a-5p, hsa-miR-1249-3p, hsa-miR-3162-5p, hsa-miR-15a-3p, hsa-miR-25-3p, hsa-miR-28-5p, hsa-miR-320b, hsa-let-7d-5p, hsa-miR-4286, hsa-miR-1288-3p, hsa-miR-140-5p,
hsa-miR-874-3p, hsa-miR-29b-1-5p, hsa-miR-1305, hsa-miR-4257, hsa-miR-933, hsa-miR-671-5p, hsa-miR-181a-5p, hsa-miR-1268a, hsa-miR-324-3p, hsa-miR-93-5p, hsa-miR-193b-3p, hsa-miR-3125, hsa-miR-7-1-3p, hsa-miR-3663-3p, hsa-miR-1825, hsa-miR-4298, hsa-miR-129-2-3p, hsa-let-7c-5p, hsa-miR-30e-5p, hsa-miR-141-3p, hsa-miR-15a-5p, hsa-miR-155-5p, hsa-miR-130b-3p, hsa-miR-634, hsa-miR-23c,
hsa-miR-4306, hsa-miR-148b-3p, hsa-let-7f-1-3p, hsa-miR-30d-5p, hsa-miR-15b-5p, hsa-miR-1234-3p, hsa-miR-671-3p, hsa-miR-30c-5p, hsa-miR-101-3p, hsa-miR-574-3p, hsa-miR-146a-5p, hsa-miR-642b-3p, hsa-miR-106b-5p, hsa-miR-21-3p, hsa-miR-1290, hsa-miR-378a-3p, hsa-miR-494-3p, hsa-miR-762, hsa-miR-92a-3p, hsa-miR-361-5p, hsa-miR-4271, hsa-miR-1225-5p, hsa-miR-3180-5p, hsa-miR-27a-3p, hsa-miR-1246,
hsa-let-7b-3p, hsa-miR-320c, hsa-miR-342-3p, hsa-miR-1914-3p, hsa-miR-1238-3p, hsa-miR-30b-5p, hsa-miR-338-3p, hsa-miR-320a-3p, hsa-miR-30e-3p, hsa-miR-424-5p, hsa-miR-939-5p, hsa-miR-19b-3p, hsa-miR-940, hsa-miR-486-5p, hsa-miR-29a-3p, hsa-miR-2861, hsa-miR-151a-3p
